Organism: Saccharomyces cerevisiae S288C
Source: Gene Ontology annotations
Aspect: biological process
Evidence codes: IDA direct assay; IEA electronic annotation; IGI genetic interaction; IMP mutant phenotype

Genes annotated directly (5):
- ARF1 (Arf family GTPase ARF1): involved in, IMP PMID:34830155
- CDC31 (centrin): involved in, IDA PMID:28122955
- COY1 (CCAAT displacement transcription factor COY1): involved in, IGI with GOS1 PMID:12429822
- GOS1 (Gos1p): involved in, IMP PMID:9755865
- VPS13 (membrane morphogenesis protein VPS13): involved in, IDA PMID:28122955; IMP PMID:34830155

Genes annotated directly: involved in, IEA (7):
BET3 BET5 TRS130 TRS23 TRS31 TRS33 USO1

Further genes annotated to more specific terms (199):
AGE1 AGE2 APL2 APL4 APL5 APL6 APM1 APM2 APM3 APM4 APS1 APS3 ARL1 ARL3 ATG20 ATG8 AVL9 BCH1 BCH2 BET1 BET4 BOS1 BST1 BUD7 BUG1
CDC28 CEX1 CHC1 CHS5 CHS6 CHS7 COF1 COG1 COG2 COG3 COG4 COG5 COG6 COG7 COG8 COP1 CSR1 DNF3 DOP1 DRS2 DSL1 DSS4 ECM9 ELO3 EMP24
EMP46 EMP47 ENT3 ENT5 ERD1 ERD2 ERP1 ERP2 ERP3 ERP4 ERP5 ERP6 ERV14 ERV15 ERV25 ERV29 ERV41 ERV46 EXO70 EXO84 EXP1 GCS1 GEA1 GEA2 GET1
GET2 GET3 GGA1 GGA2 GLO3 GOT1 GRH1 GYL1 GYP5 GYP8 IMH1 KES1 KTR6 MON2 MRS6 MST27 MUK1 NEL1 NEO1 PDR17 PEF1 PEP1 PEP12 PEP3 PEP5
PEP7 PHO86 RCY1 RER1 RER2 RET2 RET3 RUD3 SAR1 SEC10 SEC12 SEC13 SEC14 SEC15 SEC16 SEC17 SEC18 SEC20 SEC21 SEC22 SEC23 SEC24 SEC26 SEC27 SEC28
SEC3 SEC31 SEC39 SEC4 SEC5 SEC6 SEC7 SEC8 SEC9 SED4 SED5 SFB2 SFB3 SFH5 SFT1 SHR3 SLY1 SLY41 SMY2 SNC1 SNC2 SNX3 SNX4 SOP4 SPO20
SRO7 SRO77 SSO1 SSO2 SVP26 SYN8 SYS1 TCA17 TED1 TIP20 TLG1 TLG2 TRS120 TRS20 TRS65 TRS85 TRX1 TRX2 UFE1 UIP5 USE1 VPS16 VPS21 VPS33 VPS45
VPS52 VPS53 VPS54 VPS74 VPS9 VTH1 VTH2 VTI1 YIF1 YIP1 YIP3 YIP4 YKL091C YKT6 YNR065C YNR066C YOL107W YOS1 YPT1 YPT31 YPT32 YPT52 YPT53 YPT6

GO term: Golgi vesicle transport
The directed movement of substances into, out of or within the Golgi apparatus, mediated by vesicles.
Identifier: GO:0048193
Parent terms: is a vesicle-mediated transport
Child terms with annotated genes: endoplasmic reticulum to Golgi vesicle-mediated transport (95); retrograde vesicle-mediated transport, Golgi to endoplasmic reticulum (36); intra-Golgi vesicle-mediated transport (35); post-Golgi vesicle-mediated transport (86); early endosome to Golgi transport (12); late endosome to Golgi transport (1); COPI-coated vesicle budding (2); Golgi vesicle budding (5); Golgi vesicle fusion to target membrane (12); vesicle fusion with Golgi apparatus (17)
